Disease: CREST syndrome
Species: Danio rerio
Database: Alliance of Genome Resources disease annotations
Description: A syndrome characterized by calcinosis, Raynaud's phenomeno, esophageal dysmotility, sclerodactyly and telangiectasia.
Identifier: DOID:0060218
Synonyms: Calcinosis, Raynaud's phenomenon, Esophageal dismobility, Sclerodactyly, Telangiectasia Syndrome; Calcinosis Raynaud Phenomenon Sclerodactyly Telangiectasia; CREST syndromes; CRST Syndrome; CRST syndromes
Parent terms: is a Raynaud disease; is a telangiectasis; is a limited scleroderma; is a calcinosis; is a syndrome; is a dyskinesia of esophagus
Evidence codes: IEA electronic annotation

Associated genes (1):
- fbn1 (fibrillin 1): implicated via orthology, IEA based on FBN1 (Hsa)
